Organism: Rattus norvegicus
Source: Gene Ontology annotations
Aspect: biological process
Evidence codes: IEA electronic annotation; ISO sequence orthology

Genes annotated directly (1):
- Cdsn (corneodesmosin): involved in, IEA; ISO

GO term: negative regulation of cornification
Any process that stops, prevents or reduces the frequency, rate or extent of cornification.
Identifier: GO:1905716
Synonyms: down regulation of cornification; down-regulation of cornification; downregulation of cornification
Parent terms: is a negative regulation of programmed cell death; is a regulation of cornification
Regulates: negatively regulates cornification
